Organism: Homo sapiens
Source: CellMarker 2.0
Tissue: Synovium
Condition: normal

Marker genes (2):
- CCR6 (C-C motif chemokine receptor 6): experiment (PMID 31677365)
- KLRB1 (killer cell lectin like receptor B1): reported as CD161; experiment (PMID 31677365)

Cell type: Type 17 T cell, Synovium
Papers: Polyfunctional, Proinflammatory, Tissue-Resident Memory Phenotype and Function of Synovial Interleukin-17A+CD8+ T Cells in Psoriatic Arthritis. Arthritis & rheumatology (Hoboken, N.J.) 2019 (PMID 31677365)
